Transcription factor: nhr-177 (NR LBD domain-containing protein) (part 2 of 3)
Species: Caenorhabditis elegans
Database: TF2DNA, genes with a predicted binding site upstream

Predicted targets, continued:
F53B3.6, F53B6.4, F53C11.4, F53C3.1, F53C3.3, F53C3.8, F53E10.1, F53E10.5, F53E10.6, F53F10.1, F53F4.15, F53F4.18, F53F4.4, F53F4.7, F53G12.8, F53G12.9, F53G2.8, F53H1.3, F53H2.3, F53H4.4, F53H4.6, F54A3.6, F54B3.2, F54C1.6, F54C1.8,
F54C8.1, F54C8.6, F54C8.7, F54D11.4, F54D12.11, F54D12.4, F54D12.8, F54D12.9, F54D5.15, F54D5.17, F54D5.3, F54D5.9, F54D8.6, F54E2.5, F54E4.3, F54F2.9, F54F7.6, F54F7.8, F54G2.2, F54H12.5, F54H12.8, F55A11.1, F55A11.6, F55A3.2, F55A3.6,
F55A3.7, F55A4.4, F55A4.7, F55B11.7, F55C12.4, F55C5.10, F55C9.11, F55C9.6, F55D12.2, F55E10.4, F55F10.1, F55G1.15, F55G7.3, F55G7.5, F55H12.4, F55H2.5, F56A11.5, F56A4.10, F56A4.12, F56A4.3, F56A6.5, F56A8.4, F56A8.5, F56A8.8, F56B3.3,
F56B3.9, F56C11.3, F56C3.10, F56C3.9, F56C4.1, F56C9.3, F56C9.6, F56D2.2, F56D5.5, F56D6.6, F56F11.4, F56H11.6, F56H6.3, F56H9.2, F56H9.6, F57A10.2, F57A10.4, F57B1.1, F57B1.8, F57B10.8, F57B7.2, F57C2.4, F57C2.5, F57C9.4, F57F5.3,
F57G4.10, F57G9.3, F58A4.1, F58A4.2, F58A6.5, F58B3.6, F58B4.2, F58B4.7, F58B6.1, F58D12.3, F58D12.5, F58D5.2, F58D5.6, F58D5.7, F58D5.9, F58E2.4, F58E6.11, F58E6.13, F58F12.2, F58F6.6, F58F9.4, F58F9.6, F58G1.13, F58G1.2, F58G1.3,
F58G1.7, F58G1.9, F58G6.3, F58H1.2, F58H1.6, F58H7.1, F59A1.11, F59A1.15, F59A1.16, F59A3.10, F59A3.12, F59A3.13, F59A6.2, F59A6.3, F59A7.12, F59B10.2, F59B10.5, F59B2.12, F59B2.3, F59B2.8, F59B8.1, F59C12.3, F59C6.16, F59E11.6, F59F3.6,
F59H6.2, faah-5, famh-136, famk-1, famp-1, fan-1, far-1, far-2, far-5, fars-1, fars-2, fask-1, fat-1, fat-5, fath-1, faxc-1, fbf-2, fbl-1, fbxa-101, fbxa-102, fbxa-104, fbxa-105, fbxa-12, fbxa-13, fbxa-133,
fbxa-134, fbxa-139, fbxa-14, fbxa-140, fbxa-142, fbxa-144, fbxa-145, fbxa-147, fbxa-15, fbxa-153, fbxa-154, fbxa-16, fbxa-161, fbxa-162, fbxa-164, fbxa-17, fbxa-171, fbxa-184, fbxa-192, fbxa-20, fbxa-201, fbxa-202, fbxa-203, fbxa-21, fbxa-211,
fbxa-213, fbxa-216, fbxa-218, fbxa-219, fbxa-22, fbxa-222, fbxa-23, fbxa-24, fbxa-4, fbxa-43, fbxa-45, fbxa-48, fbxa-51, fbxa-52, fbxa-56, fbxa-60, fbxa-61, fbxa-62, fbxa-73, fbxa-81, fbxa-82, fbxa-84, fbxa-89, fbxa-9, fbxa-91,
fbxa-92, fbxb-100, fbxb-105, fbxb-108, fbxb-114, fbxb-117, fbxb-14, fbxb-2, fbxb-20, fbxb-25, fbxb-26, fbxb-34, fbxb-35, fbxb-36, fbxb-40, fbxb-54, fbxb-58, fbxb-59, fbxb-6, fbxb-66, fbxb-74, fbxb-75, fbxb-85, fbxb-9, fbxb-92,
fbxb-95, fbxb-97, fbxb-98, fbxc-14, fbxc-16, fbxc-19, fbxc-21, fbxc-23, fbxc-24, fbxc-39, fbxc-48, fbxc-50, fbxc-55, fbxc-7, fbxl-1, fbxo-11.2, fce-1, fcho-1, fcmt-1, fcp-1, fdgt-1, fdps-1, feh-1, fem-1, fem-2,
fem-3, fhip-1, fhod-1, figo-1, fil-1, fip-2, fip-4, fipp-1, fipr-1, fipr-16, fipr-21, fipr-3, fis-2, fitm-2, fkb-1, fkb-3, fkb-6, fkb-7, fkh-2, fkh-8, flap-1, fld-1, flh-1, fli-1, flp-1,
flp-12, flp-13, flp-17, flp-19, flp-2, flp-20, flp-23, flp-3, flp-8, flp-9, flr-1, flr-4, fmo-3, fmo-4, fmo-5, fndc-1, fntb-1, fog-1, fox-1, fpn-1.1, fre-1, frh-1, frm-1, frm-10, frm-4,
frm-7, frpr-2, frpr-4, frpr-6, frpr-9, fsn-1, ftn-1, ftn-2, ftt-2, fubl-1, fubl-3, fum-1, fut-3, fut-5, fzo-1, fzr-1, fzy-1, gab-1, gad-1, gadr-4, gadr-6, gakh-1, galt-1, gap-2, gbb-2,
gbf-1, gck-1, gck-2, gcl-1, gclm-1, gcp-2.3, gcy-17, gcy-18, gcy-20, gcy-25, gcy-28, gcy-29, gcy-3, gcy-35, gcy-4, gcy-5, gcy-7, gda-2, gdh-1, gegf-1, gei-1, gei-14, gei-18, ger-1, gex-2,
gex-5, gfat-1, gfi-2, gfl-1, gfm-1, gfrl-1, gfrp-1, gid-7, gip-1, gipc-1, gipc-2, glam-2, glb-1, glb-13, glb-18, glb-20, glb-22, glb-28, glb-29, glb-31, glb-33, glb-5, glb-9, glc-3, glc-4,
glct-6, gldc-1, gldi-1, gldi-2, gldi-6, gldi-7, gldi-8, gldr-2, glel-1, glf-1, gln-3, gln-5, glna-1, glo-1, glo-2, glo-3, glo-4, glod-4, glp-1, glr-1, glr-7, gls-1, glt-1, glt-6, gly-10,
gly-16, gly-17, gly-5, gly-6, gmap-2, gmd-2, gmeb-1, gmpr-1, gna-1, gna-2, gnrr-2, gnrr-4, gnrr-5, gogo-1, gon-4, gopc-1, gos-28, got-1.2, got-2.1, gpa-10, gpa-12, gpa-8, gpc-1, gpcp-2, gpd-2,
gpd-3, gpi-1, gpla-1, gplb-1, gpr-1, gpr-2, gpx-5, grd-1, grd-2, grd-3, grd-8, grd-9, grdn-1, grif-1, grk-1, grl-1, grl-10, grl-15, grl-17, grl-21, grl-22, grl-26, grl-27, grl-29, grl-30,
grl-4, grl-5, grl-7, grld-1, grsp-4, gsnl-1, gsox-1, gss-1, gst-10, gst-12, gst-14, gst-17, gst-2, gst-22, gst-31, gst-32, gst-39, gst-4, gst-5, gst-7, gstk-2, gtap-1, gtap-2, gtf-2A2, gtf-2E1,
gtf-2F2, gtf-2H4, gtnt-16, gtnt-18, gtnt-20, gtnt-21, gtnt-22, gtnt-24, gtnt-25, gtnt-27, gtnt-32, gtnt-37, gtnt-38, gtnt-4, gtnt-42, gtnt-49, gtnt-52, gtnt-53, gtnt-54, gtnt-56, gtnt-6, gtnt-9, gtr-1, gtsf-1, guk-1,
gut-2, gyf-1, gyg-2, H01G02.4, H01M10.1, H02F09.2, H03A11.2, H03E18.2, H04D03.2, H04D03.6, H05C05.1, H05C05.2, H05C05.4, H05L14.2, H05O09.3, H06H21.11, H06I04.5, H06I04.6, H09F14.1, H10D18.6, H11E01.3, H12D21.2, H12I13.6, H12I19.116, H13N06.7,
H14A12.5, H14E04.3, H18N23.2, H19J13.2, H20E11.1, H20J04.4, H21P03.10, H24K24.2, H25P06.5, H27M09.5, H28G03.2, H34I24.1, H35B03.1, H37A05.2, H38K22.6, H40L08.1, H40L08.3, H41C03.1, H41C03.3, H42K12.3, hacl-1, haf-3, haf-4, haf-6, haf-9,
hal-2, haps-1, har-1, har-2, hasp-2, hcf-1, hch-1, hcp-1, hcp-3, hcp-4, hda-3, hda-6, hdl-2, heh-1, her-1, herc-1, hex-2, hex-3, hex-5, hgap-2, hgo-1, hil-2, hil-4, hil-5, hil-8,
him-10, him-14, him-18, him-3, him-8, hinf-1, hip-1, hir-1, his-11, his-17, his-2, his-24, his-34, his-35, his-41, his-6, his-63, his-64, his-74, hlb-1, hlh-10, hlh-11, hlh-12, hlh-17, hlh-2,
hlh-28, hlh-30, hlh-32, hlh-33, hlh-34, hlh-8, hmg-4, hmit-1.1, hmit-1.2, hmit-1.3, hmt-1, homt-1, hot-1, hot-3, hot-5, hot-6, hot-8, hot-9, hphd-1, hpk-1, hpl-1, hpo-13, hpo-2, hpo-28, hpo-30,
hpo-36, hpo-39, hpo-9, hprt-1, hrde-1, hrde-2, hrpa-1, hrpf-1, hrpk-1, hrpk-2, hrpu-1, hrpu-2, hsb-1, hse-5, hsf-1, hsf-2, hsp-110, hsp-12.1, hsp-12.2, hsp-12.3, hsp-16.1, hsp-16.11, hsp-16.2, hsp-16.20, hsp-16.21,
hsp-16.41, hsp-16.48, hsp-16.49, hsp-17, hsp-3, hsp-4, hsp-6, hsp-75, hsp-90, hst-2, hst-3.2, hst-6, htp-3, htt-1, htz-1, hum-1, hum-5, hum-7, hut-1, hxk-3, hyl-2, hyls-1, iars-2, icap-1, icd-1,
icd-2, icl-1, icp-1, icpp-55, idh-1, idhb-1, idhg-1, idhg-2, idpa-2, idpa-3, idpb-2, idpc-3, idpp-10, idpp-2, idpp-3, idpp-9, ifa-4, ifas-1, ifb-1, ifc-1, ifd-1, ife-4, ife-5, iff-1, ift-139,
ift-43, ift-74, ift-81, ifta-1, igcm-3, igdb-3, igeg-1, iglr-1, iglr-3, ikb-1, ikke-1, ilkp-1, ilys-6, imb-1, immp-1, immt-2, imp-2, ina-1, inf-1, inos-1, inpp-1, ins-10, ins-13, ins-14, ins-15,
ins-17, ins-24, ins-26, ins-27, ins-29, ins-33, ins-34, ins-37, ins-39, ins-9, insc-1, intk-1, ints-13, ints-2, ints-4, ints-7, ints-8, inx-14, inx-17, inx-18, inx-2, inx-21, inx-7, ipla-1, ipla-3,
ipla-4, ipla-5, ipla-6, irg-3, irk-1, irld-10, irld-12, irld-14, irld-20, irld-22, irld-23, irld-27, irld-30, irld-39, irld-43, irld-47, irld-51, irld-55, irld-60, irld-63, irld-64, irld-67, iscu-1, istr-1, isw-1,
itsn-1, ivd-1, ivph-3, jac-1, JC8.16, JC8.4, JC8.7, jkk-1, jmjc-1, jmjd-1.2, jmjd-2, jnk-1, jph-1, jun-1, K01A11.3, K01A12.3, K01A2.3, K01A2.4, K01A2.6, K01A6.4, K01A6.7, K01D12.7, K01G5.10, K02A2.5, K02B12.2,
K02B9.3, K02C4.2, K02C4.5, K02E11.3, K02E2.6, K02E7.11, K02E7.7, K02F3.2, K02F6.6, K02F6.8, K03A11.6, K03B4.8, K03B8.4, K03D3.2, K03D7.8, K03D7.9, K03H1.11, K03H1.13, K03H6.4, K03H6.5, K04A8.2, K04C2.2, K04C2.5, K04C2.8, K04F1.1,
K04F10.1, K04G2.10, K04G2.4, K04G2.9, K04H8.2, K05C4.10, K05C4.5, K05C4.8, K05F1.6, K06A1.2, K06A4.2, K06A5.3, K06B4.3, K06B9.2, K06H6.1, K06H7.1, K06H7.2, K07A1.1, K07A1.13, K07A1.20, K07A12.1, K07A3.3, K07B1.7, K07B1.8, K07C11.10,
K07C5.13, K07D4.4, K07D4.5, K07E12.2, K07F5.6, K07F5.7, K07G5.4, K07G5.5, K07H8.5, K07H8.8, K08B12.1, K08B12.3, K08B4.5, K08C7.6, K08C9.1, K08C9.10, K08C9.2, K08D10.10, K08D10.11, K08D10.5, K08D12.8, K08D8.2, K08D8.3, K08D9.5, K08E3.2,
K08E4.2, K08E4.3, K08E4.4, K08E4.7, K08E4.8, K08E5.1, K08E7.4, K08E7.6, K08F4.12, K08F4.5, K08F8.7, K08F9.4, K08H10.6, K08H2.10, K08H2.3, K09C4.2, K09C4.4, K09C4.9, K09C6.1, K09C6.6, K09C6.8, K09C8.2, K09D9.1, K09D9.3, K09E2.1,
K09E2.2, K09E2.3, K09E3.2, K09E3.4, K09E4.4, K09F6.11, K09F6.4, K09F6.5, K09F6.6, K09F6.7, K09H11.6, K09H11.9, K09H9.5, K09H9.7, K09H9.8, K10B2.4, K10B3.5, K10C3.4, K10C9.1, K10C9.4, K10C9.9, K10D11.4, K10D2.8, K10D3.4, K10D3.6,
K10F12.6, K10G4.15, K10G4.16, K10G6.5, K10G9.2, K10H10.10, K10H10.7, K11C4.2, K11D12.12, K11D12.7, K11D12.8, K11D2.1, K11D9.3, K11E4.6, K11E8.7, K11G12.6, K11G9.5, K11H12.1, K11H12.11, K11H12.5, K11H12.8, K12B6.11, K12B6.4, K12C11.3, K12C11.5,
K12D12.4, K12D12.5, K12H4.3, K12H4.5, K12H6.12, K12H6.2, K12H6.4, K12H6.6, K12H6.9, kbp-5, kcc-2, kcc-3, kcmf-1, kcnl-1, kcnl-2, kdin-1, kel-10, kin-24, kin-26, kin-3, kin-33, kin-35, kin-6, kin-9, klc-2,
kle-2, klf-1, klf-2, klf-3, klo-1, klp-11, klp-12, klp-16, klp-18, klp-19, klp-6, klp-7, klu-2, kola-1, kqt-3, kreg-1, kup-1, kvs-1, lab-1, lact-3, lact-5, lact-7, lact-8, lact-9, lad-2,
lagr-1, lam-1, lam-2, larp-5, lars-2, latd-1, lbp-4, lbp-7, lbp-9, lcmt-1, ldh-1, lea-1, lec-11, lec-12, lec-3, lec-5, lec-7, lec-9, lelo-2, lem-2, leo-1, let-2, let-23, let-355, let-413,
let-49, let-522, let-653, let-70, let-711, let-716, let-721, let-754, let-765, let-767, let-805, let-99, lex-1, lgc-11, lgc-12, lgc-14, lgc-25, lgc-34, lgc-35, lgc-41, lgc-47, lgc-57, lgc-9, lgmn-1, lias-1,
lido-13, lido-15, lido-17, lido-5, lido-6, lig-4, lim-4, lim-8, lin-10, lin-17, lin-2, lin-24, lin-26, lin-3, lin-35, lin-36, lin-38, lin-40, lin-42, lin-45, lin-48, lin-49, lin-52, lin-53, lin-56,
lin-61, lin-65, lin-8, linc-1, linc-114, linc-121, linc-29, lipl-7, lips-11, lips-14, lips-17, lips-8, lir-2, lit-1, lite-1, lmd-1, lmp-1, lmtr-2, lmtr-3, lnkn-1, lon-2, lon-3, lotr-1, lpd-5, lpd-7,
lpr-3, lpr-4, lpr-5, lrch-1, lron-1, lron-11, lron-13, lron-14, lron-15, lron-4, lron-5, lron-9, lrp-1, lrp-2, lrpc-1, lrpr-1, lst-4, lsy-12, lsy-13, ltah-1.1, ltd-1, luc-7L3, lurp-2, lurp-4, lury-1,
lys-8, lys-9, lyst-1, M01A8.1, M01B12.4, M01B2.12, M01D7.1, M01G12.2, M01G12.9, M01G5.1, M01H9.4, M02B1.4, M02D8.3, M02D8.7, M02E1.1, M02F4.1, M02F4.2, M03A8.3, M03B6.4, M03C11.3, M03C11.9, M03F4.4, M03F8.6, M04B2.4, M04B2.7,
M04C3.1, M04C3.2, M04C7.3, M04C9.1, M04F3.5, M04G7.2, M05B5.1, M05B5.3, M05D6.1, M05D6.3, M05D6.8, M106.2, M106.3, M110.3, M116.2, M117.1, M142.5, M142.8, M151.2, M153.3, M162.7, M163.1, M163.7, M163.9, M176.10,
M176.11, M176.4, M176.5, M199.7, M28.8, M57.2, M6.4, M60.7, M7.12, M7.8, M70.1, M70.2, M70.3, maa-1, mab-31, maco-1, madd-3, madf-10, madf-11, madf-6, maea-1, mafr-1, mage-1, magi-1, magu-4,
mai-1, mak-1, mals-1, mam-1, mam-2, mam-3, mam-4, mam-6, manf-1, mans-3, mans-4, maph-1.2, maph-9, marc-2, marc-4, marc-5, marc-6, mask-1, mat-1, math-18, math-26, math-27, math-30, math-37, math-42,
math-46, mau-2, mau-8, mbd-2, mbf-1, mbk-2, mbl-1, mboa-1, mboa-3, mboa-6, mbtr-1, mca-1, mcat-1, mcm-10, mcm-2, mcm-4, mcm-6, mcrs-1, mct-1, mct-2, mct-5, mctp-1, mdh-1, mdl-1, mdmh-35,
mdt-10, mdt-11, mdt-17, mdt-22, mdt-26, mdt-27, mdt-28, mdt-31, mdt-8, mdt-9, mec-1, mec-15, mec-17, mec-18, mec-7, mec-8, mec-9, mecr-1, mecr-2, meg-1, meic-1, mek-2, mel-26, mel-32, mel-46,
melo-2, memb-1, memi-1, memi-2, memo-1, men-1, mes-3, mes-4, met-1, metl-17, metl-18, metl-2, metl-5, metl-9, mett-10, mev-1, mex-1, mex-3, mfb-1, mff-1, mfsc-1, mfsd-11, mfsd-13.1, mfsd-6, mfsd-8.2,
mfsd-8.5, mgl-1, mib-1, mics-1, micu-1, micu-3, mif-2, mig-14, mig-17, mig-6, mihp-2, miro-1, mis-12, mkk-4, mks-1, mks-5, mks-6, mlc-2, mlc-3, mlc-4, mlc-5, mlcd-1, mlk-1, mls-1, mls-2,
mlt-11, mlt-4, mlt-8, mlt-9, mltn-11, mltn-3, mltn-9, mmaa-1, mmad-1, mms-19, mnat-1, mnk-1, moag-4, mob-4, moc-2, moc-5, moc-6, mod-1, mod-5, moe-3, mog-1, mog-7, mom-5, mon-2, mop-25.1,
mop-25.2, mop-25.3, mpc-1, mpdu-1, mpk-1, mpk-2, mppa-1, mppb-1, mppe-1, mps-1, mps-4, mpst-2, mpst-5, mpz-4, mpz-5, mrck-1, mrp-4, mrp-8, mrpl-1, mrpl-13, mrpl-15, mrpl-17, mrpl-18, mrpl-2, mrpl-20,
mrpl-30, mrpl-32, mrpl-36, mrpl-46, mrpl-50, mrpl-53, mrpl-54, mrpl-55, mrpl-9, mrps-14, mrps-22, mrps-24, mrps-27, mrps-28, mrps-30, mrps-31, mrps-7, mrrf-1, mrt-2, msa-1, msd-1, msd-2, msd-3, msh-4, msh-5,
msp-36, msp-40, msp-49, msp-59, msp-64, msp-65, msp-81, msrp-2, mstr-2, mtcl-1, mtcu-1, mthf-1, mtig-1, mtm-3, mtm-5, mtm-6, mtm-9, mtpn-1, mtx-1, mua-3, mua-6, mup-2, mup-4, mut-7, mvk-1,
mxl-1, mxl-2, mxt-1, myo-1, myo-3, myrf-1, myrf-2, mys-2, nadk-1, nadk-2, nanp-1, nap-1, nars-2, nas-14, nas-16, nas-18, nas-19, nas-24, nas-27, nas-28, nas-29, nas-32, nas-37, nas-38, nasp-1,
natc-1, natc-2, natc-3, ncam-1, ncap-1, ncbp-1, ncl-1, ncr-1, ncr-2, ncs-5, ncs-7, ncx-2, ncx-4, ncx-8, ncx-9, ndab-1, ndab-2, ndk-1, ndrr-1, ndua-13, ndua-2, ndub-11, nduc-2, nduf-5, nduf-9,
ndus-8, ndx-2, ndx-3, ndx-6, ndx-7, ndx-8, ned-8, nefr-1, neg-1, nekl-1, nekl-4, nep-10, nep-12, nep-14, nep-16, nep-17, nep-2, nep-20, nep-21, nep-24, nep-25, nep-6, nepr-1, nex-3, nfi-1,
nfya-2, ngn-1, nhj-1, nhl-1, nhr-1, nhr-105, nhr-106, nhr-107, nhr-108, nhr-12, nhr-120, nhr-125, nhr-126, nhr-130, nhr-133, nhr-134, nhr-139, nhr-140, nhr-142, nhr-148, nhr-150, nhr-155, nhr-157, nhr-162, nhr-164,
nhr-166, nhr-168, nhr-17, nhr-176, nhr-18, nhr-193, nhr-194, nhr-196, nhr-197, nhr-201, nhr-205, nhr-208, nhr-21, nhr-211, nhr-212, nhr-219, nhr-221, nhr-222, nhr-226, nhr-228, nhr-231, nhr-234, nhr-245, nhr-247, nhr-249,
nhr-25, nhr-250, nhr-251, nhr-255, nhr-258, nhr-26, nhr-262, nhr-270, nhr-273, nhr-276, nhr-280, nhr-283, nhr-290, nhr-31, nhr-34, nhr-35, nhr-4, nhr-44, nhr-47, nhr-48, nhr-49, nhr-6, nhr-62, nhr-64, nhr-65,
nhr-72, nhr-73, nhr-76, nhr-8, nhr-83, nhr-86, nhr-89, nhr-94, nhr-95, nhr-99, nhx-1, nhx-3, nhx-5, nhx-8, nipi-3, nipi-4, nkb-1, nkcc-1, nlp-12, nlp-14, nlp-16, nlp-17, nlp-2, nlp-20, nlp-21,
nlp-22, nlp-24, nlp-25, nlp-26, nlp-35, nlp-40, nlp-43, nlp-46, nlp-48, nlp-51, nlp-52, nlp-55, nlp-56, nlp-57, nlp-67, nlp-70, nlp-71, nlp-79, nlp-82, nlp-91, nlt-1, nmad-1, nmat-2, nmrk-1, nmt-1,
nmtn-1, nmy-2, nnt-1, noah-1, nob-1, nol-16, nol-56, nol-58, nol-6, nola-3, nos-1, nos-2, nosr-1, npa-1, npax-1, npax-2, nphp-1, nphp-4, npl-4.1, npl-4.2, npp-10, npp-11, npp-12, npp-13, npp-14,
npp-15, npp-16, npp-19, npp-2, npp-20, npp-27, npp-4, npp-6, npp-7, npr-16, npr-17, npr-19, npr-20, npr-21, npr-27, npr-29, npr-30, npr-32, npr-35, npr-40, npr-43, npr-44, npr-5, npr-6, npr-8,
nprl-3, nra-1, nra-4, nrde-2, nrf-5, nse-4, nsf-1, nspa-1, nspa-3, nspa-6, nspa-7, nspa-8, nspd-1, nspd-2, nspd-3, nspd-4, nspd-8, nspe-1, nspe-5, nspe-6, nspf-3, nspg-1, nspg-11, nspg-3, nsph-4.3,
nssp-1, nssp-13, nssp-14, nssp-17, nssp-2, nssp-24, nssp-25, nssp-28, nssp-33, nssp-37, nssp-39, nssp-40, nssp-43, nssp-44, nssp-47, nssp-5, nssp-50, nssp-53, nssp-54, nssp-55, nssp-56, nssp-57, nssp-59, nssp-61, nssp-62,
nssp-63, nssp-65, nssp-67, nssp-71, nssp-76, nssp-77, nssp-80, nssp-82, nssp-86, nstp-1, nstp-4, nstp-5, nstp-6, nsun-2, nsun-5, nta-1, nte-1, nte-2, nth-1, ntl-2.1, ntl-9, nuaf-1, nuaf-3, nuaf-5, nuaf-7,
nubp-1, nuc-1, nucb-1, nud-1, nud-2, numr-1, numr-2, nuo-1, nuo-2, nuo-5, nurf-1, nyn-1, nyn-2, oac-12, oac-14, oac-15, oac-17, oac-19, oac-25, oac-28, oac-29, oac-30, oac-31, oac-34, oac-35,
oac-38, oac-44, oac-46, oac-50, oac-51, oac-56, oac-59, oac-7, oac-8, oac-9, oatr-1, obr-3, obr-4, ocr-1, oct-1, oct-2, odd-1, odr-3, odr-7, odr-8, oef-1, oga-1, ogdh-2, oig-8, old-2,
olrn-1, oops-1, ops-1, orc-5, osg-1, osm-10, osm-11, osm-12, osm-8, osm-9, osr-1, ost-1, osta-2, ostb-1, ostd-1, ostf-4, otpl-5, otpl-7, otub-3, oxa-1, paa-1, pab-1, pac-1, pad-1, pafo-1,
pag-3, paic-1, pak-1, pal-1, pals-1, pals-10, pals-14, pals-20, pals-25, pals-29, pals-3, pals-30, pals-32, pals-33, pals-4, pals-40, pals-6, pals-8, paml-1, papl-1, paqr-1, paqr-2, par-2, par-3, par-5,
parg-1, parg-2, parn-2, parp-1, pars-2, pas-2, pas-4, pas-7, pat-6, patr-1, pax-2, pax-3, pbo-1, pbs-4, pbs-5, pbs-6, pcca-1, pcdr-1, pcf-11, pch-2, pcm-1, pcmd-1, pcn-1, pcp-2, pcp-3,
pcp-4, pcp-5, pcrg-1, pdcd-2, pde-2, pde-4, pde-5, pdf-2, pdfr-1, pdhb-1, pdhk-2, pdi-3, pdi-6, pdl-1, pdp-1, pdxk-1, pdzd-8, pek-1, penr-1, pepm-1, pept-2, perm-1, perm-5, pes-1, pes-4,
pes-5, pes-9, pfd-3, pfk-1.2, pfkb-1.2, pfn-2, pfs-2, pgam-5, pges-2, pgl-1, pgl-2, pgm-2, pgph-3, pgs-1, pha-1, pha-2, pha-4, phaf-1, phat-1, phb-2, phdh-1, phf-10, phf-14, phf-15, phf-30,
phf-34, phka-1, pho-14, pho-5, pho-6, pho-8, pho-9, php-3, phy-3, phy-4, picd-1, pid-2, pie-1, pifk-1A, pigb-1, pigl-1, pign-1, pigo-1, pigq-1, pigs-1, pigw-1, pigx-1, piit-1, pik-1, pin-2,
pink-1, pinn-1, pinn-4, pipp-4P, pir-1, pis-1, pisy-1, pitr-4, pitr-5, pitr-6, pkc-3, pkd-2, pkg-2, pkhm-2, pkn-1, plag-15, plc-1, plc-4, plep-1, plg-1, plk-2, plp-1, plrg-1, plst-1, pnc-2,
png-1, pnpt-1, pod-1, pod-2, pold-2, pole-2, pole-3, pole-4, polq-1, poml-2, poml-3, popl-5, popl-7, pos-1, ppcd-1, ppfr-2, pph-5, ppm-1.A, ppw-2, pqbp-1.1, pqbp-1.2, pqe-1, pqm-1, pqn-13, pqn-15,
pqn-2, pqn-35, pqn-36, pqn-51, pqn-59, pqn-67, pqn-70, pqn-71, pqn-72, pqn-74, pqn-80, pqn-82, pqn-83, pqn-87, pqn-96, praf-3, prcc-1, prdh-1, prdx-6, prel-3, prg-2, prhg-1, pri-1, pri-2, prk-2,
prkl-1, prmt-7, pro-1, pro-3, prp-31, prp-39, prp-6, prx-1, prx-11, prx-13, prx-14, pry-1, psa-3, psf-2, psf-3, psme-3, psme-4, psr-1, pst-1, pstk-1, ptd-2, ptl-1, ptp-3, ptpn-22, ptr-12,
ptr-16, ptr-20, ptr-23, ptr-24, ptr-8, ptr-9, ptrn-1, pudl-1, pudl-2, puf-11, puf-5, pugs-1, pugs-11, pugs-3, pugs-4, pvf-1, pxl-1, pycr-4, pyk-1, pzf-1, pzls-1, qui-1, R01B10.3, R01E6.2, R01H10.4,
R02C2.1, R02C2.7, R02D5.1, R02D5.9, R02F11.9, R02F2.1, R02F2.4, R02F2.5, R02F2.6, R02F2.7, R03C1.1, R03H10.2, R04A9.6, R04A9.9, R04B5.6, R04D3.4, R04F11.2, R04F11.3, R04F11.5, R05A10.7, R05C11.4, R05D3.9, R05D7.1, R05D7.3, R05G6.4,
R05G6.5, R05G6.9, R05G9.5, R05G9R.1, R05H10.3, R05H5.3, R06B10.1, R06B10.2, R06B10.7, R06C7.2, R07B1.11, R07B1.13, R07B7.6, R07B7.8, R07B7.9, R07D5.2, R07E3.6, R07E5.5, R07H5.9, R08A2.1, R08A2.2, R08A2.5, R08A2.7, R08C7.11, R08C7.5,
R08D7.4, R08D7.5, R08E5.1, R08F11.1, R09A8.1, R09A8.5, R09A8.9, R09B5.11, R09E10.10, R09E10.6, R09H10.3, R102.11, R102.4, R102.8, R106.5, R107.5, R10A10.1, R10D12.13, R10E4.6, R10E8.5, R10E8.6, R10E9.3, R10F2.5, R119.1, R119.5,
R11D1.13, R11D1.2, R11D1.3, R11E3.2, R11F4.2, R11F4.3, R11H6.5, R12B2.6, R12C12.6, R12C12.7, R12C12.8, R12E2.11, R12E2.13, R13A1.10, R13A5.11, R13A5.7, R13D11.11, R13H4.2, R144.11, R144.13, R144.19, R148.7, R151.8, R160.3, R166.2,
R52.4, R53.4, R53.5, rab-1, rab-10, rab-11.1, rab-11.2, rab-19, rab-21, rab-28, rab-37, rab-39, rab-6.1, rab-7, rabi-1, rabr-1, rabr-2, rabr-4, rad-54.B, rad-54.L2, rae-1, ragc-1, ran-2, ran-3, rap-3,
ras-2, rbd-1, rbg-1, rbg-3, rbm-25, rbx-2, rcan-1, rcat-1, rcor-1, rde-1, rde-11, rde-12, rde-4, rdl-1, rdy-2, rege-1, rei-1, repo-1, rer-1, rev-3, rfc-2, rfc-3, rfc-4, rfgp-1, rfip-2,
rfk-1, rfl-1, rft-2, rfth-1, rga-3, rga-6, rga-9, rgba-1, rgr-1, rgs-11, rgs-4, rheb-1, rhi-1, rho-1, rhr-2, rib-2, ric-3, ric-4, ric-8, rig-1, rig-6, ril-1, rilp-1, rimb-1, riok-1,
riok-2, rip-1, rips-1, rmd-2, rme-6, rmif-2, rml-1, rml-3, rml-5, rnf-1, rnf-145, rnf-5, rnh-1.2, rnh-1.3, rnh-2, rnp-4, rocf-1, rol-8, rom-1, rom-2, rom-3, rom-5, rop-1, row-1, rpa-2,
rpa-3, rpac-40, rpb-11, rpb-12, rpb-3, rpb-7, rpb-8, rpc-1, rpc-11, rpi-1, rpi-2, rpl-11.1, rpl-13A, rpl-15, rpl-21, rpl-24, rpl-26, rpl-27A, rpl-28, rpl-32, rpl-35, rpl-36A, rpl-9, rplp-1, rpn-1,
rpn-11, rpn-13, rpn-3, rpn-5, rpn-6.1, rpn-7, rpn-9, rpoa-12, rps-10, rps-11, rps-15A, rps-18, rps-21, rps-27, rps-3A, rps-6, rps-7, rps-8, rrf-1, rrf-3, rrp-1, rsa-1, rsa-2, rsbp-1, rsef-1,
rskd-1, rskn-1, rsp-6, rsp-8, rsr-2, rtfo-1, ruvb-1, ruvb-2, sacm-1L, sad-1, sahd-1, samp-1, sams-1, sams-4, sams-5, sand-1, sap-140, sar-1, sars-2, sart-3, sas-4, sas-5, sas-7, sav-1, sax-3,
sax-7, sca-1, scav-1, scav-2, scc-1, scc-2, scl-12, scl-15, scl-17, scl-2, scl-20, scl-21, scl-9, sco-1, scp-1, scrm-5, sdc-1, sdc-3, sdhb-1, sdhd-1, sdn-1, sds-22, sdz-14, sdz-16, sdz-18,
sdz-19, sdz-21, sdz-24, sdz-25, sdz-34, sdz-36, sdz-4, sdz-6, sdz-9, sea-1, seb-3, sec-11, sec-12, sec-16A.2, sec-23, sec-24.1, secs-1, sedl-1, seip-1, sek-4, sel-10, sel-13, sel-15, sel-8, seld-1,
sem-2, ser-2, ser-4, ser-5, ser-7, sesn-1, set-10, set-14, set-15, set-2, set-20, set-21, set-24, set-28, set-3, set-30, set-33, set-4, set-5, set-6, set-9, sex-1, sfrp-1, sftb-1, sftb-2,
sftb-6, sftd-3, sfxn-1.1, sfxn-2, sgca-1, sgn-1, sgo-1, sgt-1, shn-1, shq-1, siah-1, sid-5, sinh-1, ska-1, sknr-1, skp-1, skpo-3, skr-16, skr-17, skr-2, skr-20, skr-21, skr-3, slc-17.1, slc-17.2,
slc-17.3, slc-17.4, slc-17.5, slc-17.8, slc-25A18.1, slc-25A18.2, slc-25A29, slc-25A32, slc-30A5, slc-36.1, slc-36.2, slc-36.4, slc-36.5, slc-46A, slc-9B.1, slc-9B.2, slcr-46.1, sld-2, slfl-3, slfl-5, slo-1, slrp-1, slt-1, sluh-7, slx-1
